Compound: BJG-03-025
Species: Homo sapiens
Database: Probes & Drugs

Targets (7):
- DCLK1 (doublecortin like kinase 1): biochemical pActivity 5.19
- DCLK2 (doublecortin like kinase 2): biochemical pActivity 5.51
- PLK1 (polo like kinase 1): biochemical pActivity 5.08
- PTK2 (protein tyrosine kinase 2): biochemical pActivity 7.7
- STK33 (serine/threonine kinase 33): biochemical pActivity 5.67
- TNK1 (tyrosine kinase non receptor 1): biochemical pActivity 5.5
- TTK (TTK protein kinase): biochemical pActivity 5.44
